PMC6070710 F11
Homo sapiens, Enrichr library PFOCR Pathways 2023

Study: PMC6070710
Set type: genes read from a pathway figure of a published paper
Resource: https://pfocr.wikipathways.org/

Genes (33):
- APAF1 (apoptotic peptidase activating factor 1)
- BAD (BCL2 associated agonist of cell death)
- BCL2 (BCL2 apoptosis regulator)
- BCL2L1 (BCL2 like 1)
- BIRC2 (baculoviral IAP repeat containing 2)
- BNIPL (BCL2 interacting protein like)
- CASP2 (caspase 2)
- CFLAR (CASP8 and FADD like apoptosis regulator)
- CHUK (component of inhibitor of nuclear factor kappa B kinase complex)
- CRADD (CARD and death domain containing adaptor protein)
- CYCS (cytochrome c, somatic)
- DIABLO (diablo IAP-binding mitochondrial protein)
- FADD (Fas associated via death domain)
- FAS (Fas cell surface death receptor)
- FASLG (Fas ligand)
- GZMB (granzyme B)
- HRK (harakiri, BCL2 interacting protein)
- JUN (Jun proto-oncogene, AP-1 transcription factor subunit)
- MAPK10 (mitogen-activated protein kinase 10)
- MYC (MYC proto-oncogene, bHLH transcription factor)
- NFKB1 (nuclear factor kappa B subunit 1)
- NFKBIB (NFKB inhibitor beta)
- NFKBIE (NFKB inhibitor epsilon)
- PMAIP1 (phorbol-12-myristate-13-acetate-induced protein 1)
- RELA (RELA proto-oncogene, NF-kB subunit)
- TNF (tumor necrosis factor)
- TNFRSF10B (TNF receptor superfamily member 10b)
- TNFRSF25 (TNF receptor superfamily member 25)
- TP73 (tumor protein p73)
- TRAF1 (TNF receptor associated factor 1)
- TRAF2 (TNF receptor associated factor 2)
- TRAF3 (TNF receptor associated factor 3)
- TRP73
